dendritic cell differentiation
Homo sapiens, Harmonizome dataset GO Biological Process Annotations 2025

The process in which a precursor cell type acquires the specialized features of a dendritic cell. A dendritic cell is a leukocyte of dendritic lineage specialized in the uptake, processing, and transport of antigens to lymph nodes for the purpose of stimulating an immune response via T cell activation. (Gene Ontology, GO_0097028)

Link: http://amigo.geneontology.org/amigo/term/GO:0097028
Set type: biological process
Association: gene-biological process associations from curated gene annotations
Measurement: association by literature curation

Genes (24):
- IRF8 (interferon regulatory factor 8)
- LGALS9 (galectin 9)
- LILRB1 (leukocyte immunoglobulin like receptor B1)
- GAS6 (growth arrest specific 6)
- CCR7 (C-C motif chemokine receptor 7)
- FLT3 (fms related receptor tyrosine kinase 3)
- CSF2 (colony stimulating factor 2)
- FLT3LG (fms related receptor tyrosine kinase 3 ligand)
- BATF3 (basic leucine zipper ATF-like transcription factor 3)
- DHRS2 (dehydrogenase/reductase 2)
- TRPM2 (transient receptor potential cation channel subfamily M member 2)
- BATF2 (basic leucine zipper ATF-like transcription factor 2)
- TREM2 (triggering receptor expressed on myeloid cells 2)
- CAMK4 (calcium/calmodulin dependent protein kinase IV)
- LYN (LYN proto-oncogene, Src family tyrosine kinase)
- DCSTAMP (dendrocyte expressed seven transmembrane protein)
- IL4 (interleukin 4)
- CCL19 (C-C motif chemokine ligand 19)
- BATF (basic leucine zipper ATF-like transcription factor)
- AXL (AXL receptor tyrosine kinase)
- PRTN3 (proteinase 3)
- TGFBR2 (transforming growth factor beta receptor 2)
- UBD (ubiquitin like modifier D)
- F2RL1 (F2R like trypsin receptor 1)
